# adenine transport

Organism: Mus musculus
Source: Gene Ontology annotations
Aspect: biological process
Evidence codes: IBA biological aspect of ancestor; IEA electronic annotation; ISO sequence orthology; ISS sequence or structural similarity

The directed movement of adenine, 6-aminopurine, into, out of or within a cell, or between cells, by means of some agent such as a transporter or pore.

Genes annotated directly (3):
- Slc43a3 (solute carrier family 43, member 3): involved in, IEA
- Slc29a2 (solute carrier family 29 (nucleoside transporters), member 2): involved in, ISS; IBA; ISO; IEA
- Slc29a1 (solute carrier family 29 (nucleoside transporters), member 1): involved in, ISS; IEA; ISO

Identifier: GO:0015853
Synonyms: adenine transmembrane transport
Parent terms: is a purine nucleobase transport
